# familial hemophagocytic lymphohistiocytosis 5

Organism: Homo sapiens
Source: Alliance of Genome Resources disease annotations
Evidence codes: IAGP association of genotype and phenotype

A hemophagocytic lymphohistiocytosis that has material basis in a mutation of the STXBP2 gene on chromosome 19p13.2.

Associated genes (1):
- STXBP2 (syntaxin binding protein 2): implicated, IAGP

Identifier: DOID:0110925
Synonyms: familial hemophagocytic lymphohistiocytosis 5 with or without microvillus inclusion disease; FHL5; HLH5; HPLH5; STXBP2-RELATED CONDITION
Parent terms: is a monogenic disease; is a Familial Hemophagocytic Lymphohistiocytoses
